# Radiohumeral Fusions with Other Skeletal and Craniofacial Anomalies

Organism: Homo sapiens
Source: Rat Genome Database disease ontology annotations
Evidence codes: IAGP association of genotype and phenotype

Genes annotated directly (1):
- CYP26B1 (cytochrome P450 family 26 subfamily B member 1): IAGP from ClinVar; IAGP from OMIM; IAGP from ClinVar PMID:25741868; 1 more

Identifier: DOID:9000725
Synonyms: Craniosynostosis with radiohumeral fusions and other skeletal and craniofacial anomalies; CYP26B1-RELATED CONDITION; LETHAL OCCIPITAL ENCEPHALOCELE-SKELETAL DYSPLASIA SYNDROME; RHFCA
Parent terms: is a Congenital Limb Deformities; is a Craniofacial Abnormalities
